Organism: Homo sapiens
Source: Harmonizome dataset GO Cellular Component Annotations 2023
Set type: cellular component
Association: gene-cellular component associations from curated gene annotations
Measurement: association by literature curation

Genes (15):
ARID1A, SMARCD3, SMARCA4, DPF2, SMARCC1, SMARCA2, SMARCB1, ARID1B, SMARCD1, ACTL6B, DPF1, DPF3, SMARCC2, ACTB, SMARCE1

Gene list: nBAF complex
A SWI/SNF-type complex that is found in post-mitotic neurons, and in human contains actin and proteins encoded by the ARID1A/BAF250A or ARID1B/BAF250B, SMARCD1/BAF60A, SMARCD3/BAF60C, SMARCA2/BRM/BAF190B, SMARCA4/BRG1/BAF190A, SMARCB1/BAF47, SMARCC1/BAF155, SMARCE1/BAF57, SMARCC2/BAF170, DPF1/BAF45B, DPF3/BAF45C, ACTL6B/BAF53B genes. The nBAF complex along with CREST plays a role regulating the activity of genes essential for dendrite growth. (Gene Ontology, GO_0071565)
Link: http://amigo.geneontology.org/amigo/term/GO:0071565
